Cytosolic phospholipase A2 (GIVA cPLA2)
Therapeutic Target Database, clinical trial target

Gene: PLA2G4A
Synonyms: Phospholipase A2 group IVA; PLA2G4; CPLA2
Class: Carboxylic ester hydrolase
Function: Together with its lysophospholipid activity, it is implicated in the initiation of the inflammatory response. Selectively hydrolyzes arachidonyl phospholipids in the sn-2 position releasing arachidonic acid.

Drugs by highest clinical status
Phase 1/2: ZPL521 (inhibitor)
Terminated: EFIPLADIB (inhibitor)
Investigative: AX-006 (inhibitor); N-(4-Ethoxybutyl)-2-oxohexadecanamide (inhibitor); [3,4''']biflavone (inhibitor); 1,1,1-Trifluoro-6-(naphthalen-2-yl)hexan-2-one (inhibitor); 1,1,1,3-Tetrafluoro-7-phenylheptan-2-one (inhibitor); 4-(2-oxohexadecanamido)butanoic acid (inhibitor); Tert-Butyl 5-(2-oxohexadecanamido)pentanoate (inhibitor); AX-048 (inhibitor); [6,4''']biflavone (inhibitor); 1,1,1,2,2-Pentafluoro-9-phenyl-nonan-3-one (inhibitor); 1,1,1,3-Tetrafluoro-6-phenylhexan-2-one (inhibitor); Tert-Butyl 3-(2-oxo-8-phenyloctanamido)propanoate (inhibitor); Tert-Butyl 3-(2-oxohexadecanamido)propanoate (inhibitor); 1,1,1-Trifluoro-6-(4-hexyloxy-phenyl)-hexan-2-one (inhibitor); Methyl 2-(2-oxohexadecanamido)acetate (inhibitor); Tert-Butyl 2-(2-oxohexadecanamido)acetate (inhibitor); [6,3''']biflavone (inhibitor); 1,1,1-Trifluoro-4-(4-hexyloxy-phenyl)-butan-2-one (inhibitor); 1,1,1,3-Tetrafluoro-heptadecan-2-one (inhibitor); 1,1,1,2,2,4-hexafluoro-7-phenylheptan-3-one (inhibitor); (S)-Ethyl 6-(2-oxohexadecanamido)decanoate (inhibitor); (Z)-1,1,1,2,2,3,3-heptafluorohenicos-12-en-4-one (inhibitor); 6-(4-Decyloxy-phenyl)-1,1,1-trifluoro-hexan-2-one (inhibitor); 1,1,1-Trifluoro-5-(4-octylphenoxy)pentan-2-one (inhibitor); WAY-196025 (inhibitor); Ethyl 2-(2-oxohexadecanamido)acetate (inhibitor); (S)-Methyl 4-(2-oxohexadecanamido)octanoate (inhibitor); [4',4''']-biflavone (inhibitor); Allyl 4-(2-oxohexadecanamido)butanoate (inhibitor); ECOPLADIB (inhibitor); 1,1,1,2,2,3,3,5-octafluoro-8-phenyloctan-4-one (inhibitor); Methyl 2-(2-oxo-8-phenyloctanamido)acetate (inhibitor); Ethyl 4-(2-oxohexadecanamido)benzoate (inhibitor); 1,1,1-trifluoroheptadecan-2-one (inhibitor); (S)-tert-Butyl 4-(2-oxohexadecanamido)pentanoate (inhibitor); 4-(4-Decyloxy-phenyl)-1,1,1-trifluoro-butan-2-one (inhibitor); 1,1,1,2,2-Pentafluoro-8-phenyl-octan-3-one (inhibitor); 1,1,1,2,2,3,3-heptafluoro-8-phenyloctan-4-ol (inhibitor); Methyl arachidonyl fluorophosphonate (inhibitor); 1,1,1-Trifluoro-7-phenylheptan-2-one (inhibitor); ARACHIDONYL TRIFLUOROMETHYLKETONE (inhibitor); 1,1,1-Trifluoro-8-phenyl-octan-2-one (inhibitor); AR-C70484XX (inhibitor); 1-Imidazol-1-yl-3-(4-octylphenoxy)propan-2-one (inhibitor)
